cellular response to prostaglandin stimulus
Danio rerio, Gene Ontology annotations

Any process that results in a change in state or activity of a cell (in terms of movement, secretion, enzyme production, gene expression, etc.) as a result of a prostagladin stimulus.

Identifier: GO:0071379
Parent terms: is a cellular response to hormone stimulus; is a response to prostaglandin; is a cellular response to lipid
Child terms with annotated genes: cellular response to prostaglandin E stimulus (2)
Aspect: biological process
Evidence codes: IEA electronic annotation; IGI genetic interaction

Genes annotated directly (2):
- keap1a (kelch like ECH associated protein 1a): acts upstream of or within, IGI with nfe2l2a PMID:19001094 | involved in, IEA
- keap1b (kelch like ECH associated protein 1b): acts upstream of or within, IGI with nfe2l2a PMID:19001094 | involved in, IEA

Further genes annotated to more specific terms (2):
- ptger2b (prostaglandin E receptor 2b (subtype EP2))
- ptger4b (prostaglandin E receptor 4 (subtype EP4) b)
